Organism: Homo sapiens
Source: Enrichr library BioPlex 2017
Set type: proteins that physically interact with the named protein or belong to its complex
Resource: http://bioplex.hms.harvard.edu/

Genes (11):
- AMER1 (APC membrane recruitment protein 1)
- PPM1G (protein phosphatase, Mg2+/Mn2+ dependent 1G)
- ZZEF1 (zinc finger ZZ-type and EF-hand domain containing 1)
- TARBP2 (TARBP2 subunit of RISC loading complex)
- DICER1 (dicer 1, ribonuclease III)
- UBB (ubiquitin B)
- FNTB (farnesyltransferase, CAAX box, subunit beta)
- HECTD3 (HECT domain E3 ubiquitin protein ligase 3)
- PPP6R1 (protein phosphatase 6 regulatory subunit 1)
- POFUT4 (protein O-fucosyltransferase 4)
- FBXO15 (F-box protein 15)

Gene list: CPA6
